Organism: Homo sapiens
Source: Enrichr library ProteomicsDB 2020
Set type: proteins with high abundance in a cell line or tissue by mass spectrometry
Resource: https://www.proteomicsdb.org/

Genes (190):
MT2A, FMNL2, RNF121, STARD13, EIF4EBP1, MANSC1, CSPP1, FRMD4A, NKAP, FUS, CMTM7, HPCAL1, QDPR, DHPS, MAGEA4, LATS1, TOMM22, FMNL3, PYGB, POFUT1, MED9, RPL13, RPS19, PSMD14, EPC1,
H2AC21, TSPAN13, SIK2, RPL29, RPL4, RPL27A, BARD1, HMGA1, TOMM6, HOMER3, ARHGEF40, PDE1C, MANSC4, SREBF2, FAAP100, PHF12, THEM4, NFIX, GPRC5A, RAI1, TSEN15, FARP1, SPATS2L, TOR1AIP2, MPI,
COL4A2, ZHX3, SH3BGRL3, IMPDH2, SLC37A4, ARHGDIA, LARP6, LMTK2, GEMIN7, BSCL2, GPN2, TBL1X, TBX3, PHC2, CACYBP, CHPT1, JMY, CAPS, FSD1, FBXO11, SEC61B, LOXL4, PTPN14, SLC26A2, SDF2,
EMD, ZBTB2, RER1, SOX10, SNX14, ALDH1A3, SASH1, TNRC6C, CBFA2T2, PLXNA2, HDGF, CSPG4, TOMM7, CNIH4, ANKIB1, HMGA2, RPLP2, RPS27L, RBBP7, SSH1, TPCN1, CRTC1, PABPN1, FOXJ3, CA5B,
FCER1G, MT-ATP6, GTF2IRD1, MTX3, TMEM128, SNRPE, INPP5F, HEXIM1, TTC21B, PJA2, RPL10A, H6PD, S100A1, USP40, SEC61G, STMN1, SV2A, C5orf24, PHAF1, NDEL1, MAPDA, ELAVL1, C1QBP, TRERF1, CLMN,
ADAT1, VAT1L, GNAS, REST, AHDC1, MELTF, ARHGAP39, TCEAL3, MOCOS, CHCHD4, GSN, NES, TNRC18, MAVS, ATOX1, UBXN6, SERBP1, MAPK1IP1L, AKT3, VIM, FKBP10, LYST, DYNLL1, ERO1B, CEP170,
BCOR, POLI, DERL2, ITGB8, PRKCSH, IRAK1, YIF1B, METTL2A, CADM4, AMOTL1, POMGNT1, BANF1, AMACR, LMNA, HNRNPL, WWTR1, PLOD3, MT-ND1, UBQLN1, PHF21A, YIPF2, KDM6A, WNK4, UQCRFS1, NHSL1,
SPRY4, RGL2, NUCKS1, RPLP0, SENP6, SOD3, EVI5, MTAP, KIAA1217, STRA6, SCAMP3, CASZ1, HDAC8, OTUD7B, SYNM

Gene list: Melanoma A-375 BTO:0002806 ProteaseMax withCellDebris Rep3
